Organism: Homo sapiens
Source: ChEA3 tissue library, osteoblast
Content: genes co-expressed with the factor in samples of this tissue

Co-expressed genes (300):
CYP46A1, ZNF568, RP11-646I6.3, FCRL5, ZNF426, RP11-749H20.3, EFCAB6, SMAD2, GTF2IP7, TMC2, B4GALNT2, ZNF562, ASB4, AGO3, TBC1D32, SERPINA10, LECT2, FBXO15, ZBP1, RABGAP1L, ERVW-1, ZNF780A, KCNV1, IGFL4, ZNF844,
TRAPPC3L, CFAP69, ZNF611, ZNF264, RORC, DELEC1, ARHGAP15, PATE4, CAPS2, ANKRD20A19P, USP8, EFCAB3, ABO, CHP2, ZNF571, DDHD1, ZNF471, ADH4, BAZ2B, ADAM32, RP11-455G16.1, SULT1C5P, ZNF429, FAM47E, ZNF765,
FYB2, CLN5, CTD-2554C21.2, ANKRD36BP2, CCDC169, RP11-124L9.2, DIPK2B, CTD-2311M21.2, EPC1, RP11-484L7.1, ASPA, FGF13, RGSL1, EYS, ZDHHC15, EFCAB12, C4BPB, MPV17L, ZFP82, SLC22A25, ARIH1, C10orf53, IQCF3, FMO5, RP11-9J18.1,
INSL6, TEX9, POU5F2, AC008072.1, TIGD1, ADGB, RP11-484L7.2, ESCO1, ALG11, ZNF791, SFT2D2, LRIG2, CTCFL, APC, ACSM2A, SCAI, TAC4, MEGF11, MS4A6A, PHF3, GOLGA2P5, SUCLG2P4, NPAP1, DNM1P51, NDUFB9P1,
KTN1, ZNF430, ZNF670-ZNF695, THUMPD1, PURA, LHFPL5, PDE12, DENND2C, LCLAT1, ZNF527, SLC1A6, ZNF546, CD6, PTPRC, SPATA6L, CIAO2AP1, RP11-386I23.1, PRDM14, SPATA17, ZNF37A, MYORG, VNN3P, SLC60A2, HTRA4, ABRAXAS1,
NOTCH2NLA, AP3B2, APOL4, ODF2L, RP11-475E11.2, SBF2, ZNF652, MPPED2, CSMD3, LILRB4, ZNF717, RP5-1063M23.3, PIAS2, RPS4XP5, ZNF280D, RP11-226E21.4, MLANA, HMGB1P23, RP11-1023L17.2, RP11-98J23.1, ITK, ZNF252P, ICA1L, ANGEL2, CCL16,
NXNL2, RP11-467I20.4, AKR1B15, INTU, CHRM5, ZNF385C, HTN1, ACSM2B, OR11A1, SLC24A2, MBD5, YBX1P7, SHPRH, TOR1AIP2, DYNAP, INTS6, TPRXL, TECRL, SEC14L5, PIK3C2G, ZNF675, NRDE2, OFD1P17, AC093642.5, ZNF708,
EML6, PDE6A, RP11-453N18.1, RP11-384L8.2, TMPRSS4, ITPRID1, TTC16, TEX35, GDAP2, NRSN1, ZNF808, CCDC171, ACSM3, ZNF490, CPN2, TPH2, ZNF431, ZNF660, GALR1, SLC25A39P1, AL138479.3, ATL3, TCEANC, STK31, CLPX,
COX5BP3, TTC34, ACADSB, DNAH7, NCMAP, CATSPERB, ANXA13, DNAJC19P6, POTEC, FBXL20, TPTE2P2, ERVFRD-1, GAN, RO60, CYB5R4, HIPK3, MRPS21P7, CC2D2B, ZNF638, PHC3, PLEKHA3, ZNF766, NFX1, DIP2C-AS1, IGSF6,
ZNF382, ZNF442, WFDC11, TMEM236, MCCD1, GCSAML, CTD-2179L22.1, KANSL1L, TDRD3, PRDM5, ZNF233, MDM4, BRWD1, SNX29P2, PTEN, ZNF121, AC000367.1, FAM227B, RP11-320P11.1, ZNF124, PCM1, KIAA0825, F2RL3, RP11-1023L17.1, ZNF557,
CCDC30, USH2A, ELOA3P, ZNF555, KCNE1, ZNF814, ACSBG1, ALOX12P2, CA5B, GPR83, UBE2Q2P2, B3GAT1, ANKRD36B, REST, ADGRG2, RB1CC1, HAPSTR1, TOGARAM1, HMGN1P12, UGT1A1, RP11-346C16.6, CACUL1, STXBP4, OTUD4P1, SENP5,
GOLGA2P11, PPEF2, ZNF19, ONECUT3, AP002962.1, RDH16, ANKUB1, RAP2A, SGK3, SIGLEC8, STK33, MAPK9, ATM, SLC28A2, H2BC15, ANKRD36C, PGBD2, ZNF347, TENT2, NBPF10, PCDHGB8P, ZNF790, POU5F1P5, ZNF606, ABHD18

Transcription factor: ZNF268 (zinc finger protein 268)
